Organism: Gallus gallus
Source: miRDB v6.0
Method: targets predicted by MirTarget, scored from 50 to 100; a score above 80 is most likely real

Predicted targets, score 80 to 90 (9):
- ADGRL2 (adhesion G protein-coupled receptor L2)
- AP1M1 (adaptor related protein complex 1 mu 1 subunit)
- ATP8A1 (ATPase phospholipid transporting 8A1)
- CDYL2 (chromodomain Y-like 2)
- ERN1 (endoplasmic reticulum to nucleus signaling 1)
- GABRA3 (gamma-aminobutyric acid type A receptor alpha3 subunit)
- HNRNPAB (heterogeneous nuclear ribonucleoprotein A/B)
- QDPR (quinoid dihydropteridine reductase)
- SYNCRIP (synaptotagmin binding cytoplasmic RNA interacting protein)

Predicted targets, score 90 to 100 (7):
GLCCI1, ZER1, PLPP2, MPPED1, AP1S2, EBF1, CHD1

Transcript models since retired from RefSeq, score 80 or more (14):
XM_015300547, XM_015293738, XM_004945994, XM_415406, XM_015287743, XM_414420, XM_015293739, XM_015289067, XM_015297001, XM_015279819, XM_015285476, XM_015285473, XM_015281400, XM_015293737

microRNA: gga-miR-1660
